Organism: Homo sapiens
Source: miEAA, miRPathDB GO Biological process mature

microRNAs (2):
hsa-miR-145-5p, hsa-miR-4423-3p

microRNA set: negative regulation of DNA-templated transcription initiation
